Organism: Mus musculus
Source: miEAA, miRTarBase mature

microRNAs (2):
mmu-miR-34b-5p, mmu-miR-9-5p

microRNA set: Dact3
